T helper(Th) cell, Lymph
Mus musculus, CellMarker 2.0

Papers: Pathogenic Autoimmunity in Atherosclerosis Evolves From Initially Protective Apolipoprotein B 100-Reactive CD4 + T-Regulatory Cells. Circulation 2020 (PMID 32703007)
Tissue: Lymph
Condition: normal

Marker genes (8):
- Bcl6 (B cell leukemia/lymphoma 6): experiment (PMID 32703007)
- Cxcr3 (C-X-C motif chemokine receptor 3): experiment (PMID 32703007)
- Cxcr5 (C-X-C motif chemokine receptor 5): experiment (PMID 32703007)
- Ifng (interferon gamma): experiment (PMID 32703007)
- Il17a (interleukin 17A): experiment (PMID 32703007)
- IL2L: experiment (PMID 32703007)
- Rora (RAR-related orphan receptor alpha): experiment (PMID 32703007)
- Tbx21 (T-box 21): experiment (PMID 32703007)
